Curated Gene Ontology annotations of one organism
Evidence codes: ISS sequence or structural similarity

mitochondrial inner membrane (cellular component, GO:0005743)
- COX2 (Cytochrome c oxidase subunit 2): located in, ISS
- COX3 (Cytochrome c oxidase subunit 3): located in, ISS
- COX1 (Cytochrome c oxidase subunit 1): located in, ISS
- COB (Cytochrome b): located in, ISS

cytochrome-c oxidase activity (molecular function, GO:0004129)
- COX2: enables, ISS
- COX3: enables, ISS
- COX1: enables, ISS

Organism: Wickerhamomyces canadensis
